# CCGUACA

Organism: Homo sapiens
Source: miEAA, miRBase Seed family mature

microRNAs (1):
hsa-miR-3678-5p
